# SP6 (Sp6 transcription factor)

Organism: Homo sapiens
Source: ChEA3 tissue library, other lower GI
Content: genes co-expressed with the factor in samples of this tissue

Co-expressed genes (300):
SLC36A1, OIT3, RXFP4, SPACA4, BEST4, LRATD1, SCARB1, IL17RE, TLX2, SACK1E, PLXNA2, AC098828.3, CIMAP2, PAQR8, MTMR11, TRIM10, LIPH, HCN4, SLC4A4, CARMIL3, RP11-203M5.6, NR1I2, GALNT12, SLC6A7, XK,
ESPN, OMP, PAX4, TMEM164, FABP1, CES2, LMTK1, RAPGEFL1, ITPR3, KCNK10, PRR15L, CTSE, DQX1, SLC46A1, KLF5, INPP5J, AKAP1, CDC42BPG, TRDN, RP11-443P15.2, EVPLL, CAPN13, GALNT6, SCAMP5, PLA2G12B,
MAB21L4, CAMSAP3, RETSAT, VILL, CCL15, CRYGD, CDH17, KRT2, PROC, SFRP5, SLC26A3, SIGLEC12, TNNI1, SLC51B, EPB41L4B, SHMT1, ISX, SLC35D2, SMPD3, FOXA1, DHRS11, ZBTB7B, CES3, PDX1, TSPAN3,
MYO1D, LPAR5, MYO5B, ACSS1, HNF1A, GULOP, CDHR5, TMEM171, GRAMD4, TSPAN8, NET1, AQP12B, SLC13A2, PCK2, SLC5A9, TSPO2, PLEKHA6, CHP2, TNFRSF11A, CDKN2B, AKR7L, ITM2C, SPATA2, TMEM253, NXPE1,
ALS2CL, VIL1, HNF4A, AC098614.1, GPRIN2, NAT8B, EEF1A2, ZMYND15, KCNK5, ATP8B1, MYO1A, PLEKHS1, ZNF488, AKAIN1, SLC39A5, SLAMF6P1, FAM3B, UNC5D, RP11-640A1.4, TEP1, CHN2, CEACAM18, INSM1, TRIM3, KRT72,
GBA3, UNC93B7, TRPC7, AOC1, MMP28, EPS8L3, RNF128, CHCHD2P1, PIK3C2B, C1orf226, GSTM3P1, ANPEP, CAMK2G, ST14, C11orf42, ARHGEF16, SEMA4G, SCGN, NHERF4, OTOP3, STARD10, TMPRSS2, MGAT4B, CENPVL3, ACSS2,
ACTC1, AZGP1P1, FABP3P2, SPATA31E1, ELL3, CPNE6, HEPACAM2, MOGAT2, F2RL1, NAT2, SH3RF2, AQP12A, HADHA, PRKCD, AMACR, SMIM24, PRAG1, GDPD2, SDC1, TIGD3, TESK2, AC254952.1, SLC5A1, PLEKHG6, NPC1L1,
SGK2, DLL4, MYO5BP3, FOXA3, CENPVL1, RP11-141O19.1, MTARC2, PTGR1, IGSF23, RBP3, P2RY2, POF1B, CMTM4, RASA4CP, CNNM4, CARD10, CDHR2, TM6SF2, GSTA1, FBP1, CLDN15, BEGAIN, RPL15P21, ACAA2, TMPRSS15,
MNX1, RGS2, INAVA, ATP1B1, GUCD1, DEPDC7, PLCB3, CPLX2, SLC22A23, B3GALT5, FA2H, RP11-421N8.1, CYP2C9, AKR1C3, CMBL, SH3BGRL2, DDC, RP11-123J14.4, DGKQ, TMEM45B, LUZP6, MYO7B, HSD17B11, PPARG, ABR,
PGM1, ADORA2A, TFF3, NKX6-3, ENTPD5, RPS6KA1, ABCG8, SLC26A6, RP11-500M8.7, DOK4, SLC2A7, RBM47, AC027612.4, ANO7, ACOX2, SOWAHB, AKR1B10P1, MICAL2, NHSL1, EPCAM, IYD, MYH14, DSG2, CRYL1, CAV3,
CYP4F12, CHAT, CD1D, NPY4R2, NHSL3, SLC16A5, CYP4F3, TKFC, TNIK, NHERF1, CGN, CYP27A1, NDRG1, GCNT1, EPB41L3, OSBPL7, ALDH3A2, CKMT1B, EXOC3L4, KLC4, MSMB, ACTA1, ADAP1, RP11-666O2.5, RP11-115L11.1,
MAPK13, CCDC63, PBLD, FCAMR, SLC27A2, FMO5, GBA2, SLC25A20, LMTK3, DHRS7C, HEBP1, GMDS, PKD1P5, SUCLG2, EFNA2, CDX2, TMEM150B, PTK2B, ERBB3, RAVER2, PHLPP2, LGALS4, PEPD, CLRN3, CHAD
